Organism: Drosophila melanogaster
Source: Alliance of Genome Resources disease annotations
Evidence codes: IEA electronic annotation

Associated genes (1):
- ClC-c (Chloride channel-c): implicated via orthology, IEA based on CLCN5 (Hsa)

Disease: X-linked nephrolithiasis type I
A renal tubular transport disease characterized by proximal renal tubular reabsorptive failure, hypercalciuria, nephrolithiasis, and renal insufficiency with absence of rickets that has material basis in hemizygous or homozygous mutation in the CLCN5 gene on chromosome Xp11.23.
Identifier: DOID:0111798
Synonyms: Nephrolithiasis 1; NEPHROLITHIASIS, X-LINKED RECESSIVE; Nephrolithiasis, X-Linked Recessive, Type 1; NPHL1; Urolithiasis, X-Linked Recessive, Type 1; X-linked nephrolithiasis with renal failure
Parent terms: is a X-linked recessive disease; is a calcium oxalate nephrolithiasis; is a kidney failure; is a renal tubular transport disease
